Organism: Mus musculus (genes given as human orthologs)
Source: Harmonizome dataset ChEA Transcription Factor Binding Site Profiles
Set type: transcription factor binding site profile
Association: gene-transcription factor binding site profile associations from low-throughput or high-throughput transcription factor functional studies
Measurement: association by data aggregation

Genes (1022):
RGS10, NCBP2, COLEC10, CATSPER1, FKBPL, ATF1, GSAP, C2orf80, PHTF2, COL1A2, TP53INP1, ARRDC4, ECD, TBXAS1, GPC6, PSPC1, ZNF410, CDC34, LPL, CGRRF1, KRAS, SMC5, DAB2IP, GPCPD1, YIPF5,
PACC1, LNPK, DHX37, KMT2A, SLC4A4, CALHM5, MTAP, CAMK1D, LRCH1, RASA4, RPS15A, EFNA5, PAPPA, FOXQ1, C5orf24, ADAM23, SYT10, MCOLN2, EFR3A, GPR85, INF2, PIK3CD, DOCK5, ZNF208, YPEL5,
RSPO2, BLVRB, MARCHF7, EMSY, RABL2A, RASSF8, PEAK1, PDC, GRB14, NHSL3, DPYD, MMS19, TMEM179, MMADHC, TMEM174, TOMM20, PIK3CB, H1-2, CACNA2D3, ADCY8, MTDH, PREP, FYN, SH3BP5, CLSTN1,
RUSF1, UBE2Z, CDKN1A, UBC, CASP6, IGFBP3, CREM, BFSP2, SERTAD3, STARD13, MSANTD3, TSKU, RASL11B, ST3GAL2, OPCML, STRN, RHOU, PTX3, GPT2, DIPK1A, TANC1, F3, EFNB2, DDR2, ADO,
ASF1A, PPP1R12B, P4HA1, RAB24, NUP88, SQOR, NEK7, LNX1, VPS13A, TUBE1, AKR1E2, FNTA, RBFOX1, NPNT, TENT4B, SSC4D, PLA2G4A, AVPR1A, SUMO2, CLASP1, CDKN3, CALHM4, SPMIP3, SCML4, RABEP1,
SRXN1, MGST2, KIF1B, DCAF6, XXYLT1, FTL, CEP20, CDH9, RANBP6, GRK5, GORAB, PLAAT1, CD9, ALDH1A1, CDC42BPA, MAFF, GRIA2, PYGB, TXN, TBCE, LEMD3, ENPP5, SLPI, RGS4, SPRED1,
TBL1XR1, CHPT1, ZBTB48, SYNJ2, PDGFC, LEFTY1, RPS12, MAP3K4, MIMS2, BTBD3, ECM1, CTSB, VSTM4, STYK1, VPS8, DHX35, TMEM108, OSER1, ATG5, PLN, SLC22A12, HFE, RAB10, TXLNB, EEA1,
NOAZFP, KLF4, CEBPB, BRD10, LRRC49, CD164, EPHX1, AUTS2, FRK, ABCA4, FBF1, FAM241A, NTS, GOLIM4, ASB3, CACNA1D, HES1, GZF1, ZSCAN2, NR2F2, AKIP1, LRRC4C, PJA2, SLC41A2, INHBB,
LRMDA, TXNRD1, LRP12, SLC39A10, SLC20A2, DUSP4, LMF1, MEGF9, CHST11, DPPA4, ZNF761, COQ7, SEMA6D, SH3RF2, LHFPL2, KCNJ2, SPP2, ZNF519, EIF3H, SLC7A11, HAS2, PCTP, CLXN, POU2F1, SFRP2,
C3orf80, ANGPT1, FGF23, CLHC1, NR1D2, ANXA1, TPM1, COQ8A, CDH8, NALCN, MAGI3, FBLIM1, PEX2, GSTM2, REV3L, KTN1, AOPEP, SERPINF1, FMNL2, USP20, CHIC2, GATD1, IPO13, RND3, CEP70,
ZDHHC17, AKAP6, CFAP36, ANGEL1, BMP6, RAI14, ETAA1, SRA1, ZFAT, TBCEL, CREG1, ATP5MC3, NUDT13, TMPRSS6, PFDN1, ANKRD7, RTP4, FLVCR1, RORB, SLC67A2, DAP, ACAP2, RNF139, HIPK2, KIFAP3,
GLI2, SARAF, CDS2, SIPA1L2, SGO2, AHR, AP5Z1, CUTC, PPP2R5E, ENAH, PTGR1, SEMA3E, COX6C, SHISA2, GALR1, MRC2, GSTM4, BMP4, PRDX1, RAF1, PBX1, TSPAN3, DCN, SMAD3, L3MBTL3,
IPO9, ALDH8A1, SLC35E3, ATG16L2, B3GALNT2, NRXN1, FJX1, NDUFB3, ABCC1, NFYB, AREG, NUAK1, RIDA, LAMA4, WDR91, CHSY1, AVPI1, EYA4, RAB3C, CNTN1, PC, HAPLN1, TBC1D23, MRPL14, TGFB2,
RPL10A, NPEPPS, FBXL3, TTC33, PSMG1, PACSIN2, LMNA, SCYL1, MCFD2, AGA, CCL1, NIPAL2, PTGR2, LAYN, MEIS1, PTP4A1, ALS2, PITPNM1, ENC1, PRKG1, ATL2, FZD6, FNBP1, IGF1, TGM3,
CYP39A1, ARFGAP3, DUSP1, CD3G, TRAM2, LRRK1, COPG1, ARAP2, ZWINT, FAM131B, KICS2, SOX13, MC3R, NHSL1, B3GNT2, CLN5, LMO7, PPP2R5A, PLAC8L1, SERPINE1, ZFPM2, DENND2B, SLC6A5, EYA1, MRTFA,
TPD52L1, ENTPD5, APPL2, OSCAR, PHLDA1, SLC22A23, CCNT2, LYVE1, MAP4K3, KREMEN1, KLF5, ASGR1, DLGAP1, SIX4, GCNT1, CDH2, BET1, ADCY1, SLC44A3, CRYBG1, MAP3K9, PRKAR2B, MRPL13, ARHGEF28, KIF2A,
CAVIN3, HACE1, PUM3, WNT5A, SUB1, LMCD1, IVD, LYPD6B, SETBP1, CRYZ, GRID1, DENND4C, CKAP2L, LBH, FGF10, ANKRD16, TMEM44, CAT, GOLPH3L, VWA5B2, LDLRAD4, PDIA4, MUC20, VEGFA, BCL2L14,
PRRT1, SULF1, MLYCD, ANK3, PXDC1, APIP, PPP4R2, RALGPS2, BCAR3, SPATS2, GCLM, ST3GAL1, SNX22, IRF2BP2, SPIC, TBC1D32, TWF1, PLAUR, CR2, SRP9, PRR13, DCLK2, TANC2, MCM9, SLC30A10,
SGK1, SNX13, ZBTB8B, CEP170, MDFIC, CRIM1, PKDCC, SLC25A30, BBS5, ZNF148, KLHDC8A, ADGB, GSTM3, SSPN, NEUROD4, YES1, ITGA8, KCNH3, CTNNA1, AOX1, PPARD, PRRX1, ERC2, ACACB, PRDX6,
PBX4, ZNF365, SOAT1, IRS1, SLMAP, TSPAN2, CLTC, ACTL7B, TMTC3, ABCA12, AKT3, TMEM117, KCNV1, SORCS3, HECA, ST8SIA4, SQSTM1, GDI2, TUBB3, DAPP1, SLC48A1, EHF, MKRN2, STC2, CCDC90B,
TNFRSF11B, TSEN2, CEP57L1, PI4K2A, ERCC4, CEP68, ABCC4, OASL, UBE2V2, DHX40, ALOX5AP, MID1, SLC16A9, ABCB6, LRP8, ANKRD44, MDM2, OSMR, SHLD1, GADD45G, KCNAB1, SEC63, EDNRB, ZSCAN12, ADAT2,
TNFRSF1A, MTMR12, EIF4E3, ARHGAP5, BMPR1A, USPL1, VASN, ST3GAL4, DYNLL2, CHST15, FCSK, TMEM14A, OPRM1, TERF2, PDZRN3, SAMD5, TBC1D14, RNF115, PREX2, BMP8A, SOCS5, LACTB, RPL5, CSMD3, FN1,
PPDPF, ZNF652, IL33, RAB3GAP1, SWT1, GABARAPL1, LAMA2, CD34, AACS, ZNF706, EEIG1, VTA1, AXIN2, ATP1B1, LPP, C1GALT1, TIAM2, RBMY1A1, MB21D2, MATN2, AMPD3, FTH1, POLR2J, LRRC75B, G6PD,
TNC, KLF6, MYO16, KIF26B, LDAF1, TMTC2, GRM1, KANSL2, MAFG, TSC2, RGMA, AIP, POLR3K, RNF141, IL15, FRMD8, PARD6G, ABHD5, SCYL3, INSIG2, PTTG1IP, CSTF2T, HINT3, MMD, TTC36,
SLC1A4, ACYP1, HSD17B7, DESI2, IPMK, ABCC5, ETNPPL, CDK5RAP2, HBP1, RBKS, FAM135B, DTWD1, KLF12, PAH, CORO7, SLC66A3, SIK2, WAPL, FAM43A, STIM2, NIT2, TXNDC5, MAPK8, NAPB, UBR5,
TMTC4, PLXDC2, FOXP1, MAOA, KLF9, IFIT3, CST6, MLH3, HHEX, GCLC, DAPK1, MPEG1, BUD31, ABI1, ESD, MICU1, PTGIR, CNTNAP5, TOM1, EXT1, PIP4P2, TMEFF2, LYPLAL1, GPR161, CTSO,
BBS9, EFL1, LCP1, MAT2B, CSTB, FBXO33, FCHSD2, C6, ADGRL4, FAT4, RICTOR, CLCA3P, PGD, CACNA2D1, TCF7L2, PLEKHA3, RNF216, JAG1, HERC3, MN1, ZC3H11A, MACIR, HABP2, ADH7, SDCCAG8,
SCFD2, MCUB, FETUB, TMC7, CHRM3, SYNPO2, PHYHIPL, MACF1, EMC7, CPT1A, RASSF6, TTC9, SLC52A3, CHPF2, VEGFC, MAML2, CAP2, SOCS3, GJA1, YWHAG, GDNF, CDADC1, QPCT, YAF2, ZRSR2P1,
FAM13C, EPHB3, HS3ST5, GRB10, FANCL, DTX4, CRELD1, PCDH7, BTC, BMPER, MRPL57, PEX5L, GSTA4, ADCY7, PCDH20, GPC5, CDH11, LILRB4, TALDO1, SNX4, FSCN1, SERAC1, ACO2, PRKCD, DOK1,
GAS1, ATP8B4, BTG1, OSGIN1, PHF3, IRS2, ZFAND2B, ZBTB20, PAIP1, AK5, CHN2, ZMIZ1, EMC2, ADD3, LAPTM4B, MYCBP2, PHOSPHO1, LRBA, EXD1, ZMAT4, KNSTRN, SERPINB9, ITGB2, SORCS1, FZD7,
TTLL11, SORBS2, TFPI, KLHL21, OPA1, ADGRL2, ZZEF1, LIFR, CITED2, TMEFF1, PIGK, BAX, AKR1A1, PRRT3, APPBP2, MAGOHB, PPM1H, UBE4A, ZBTB18, OSBPL8, PGAP1, EEF1A2, TTLL1, TRIB1, SPATA19,
TKT, NUBPL, CA2, KCTD17, ST7, ZNRF3, TMEM242, POLQ, SEMA4A, IRAG1, GSTM1, LAMC2, COL14A1, CAPN7, NOS1AP, BABAM2, SYNE1, SLC40A1, RGMB, APOL6, GOLPH3, TWIST1, IDH1, FLACC1, TOGARAM2,
HTR7, KDELR2, MAP3K1, SPTSSA, FGD3, GBE1, CPPED1, VCAN, HAPSTR1, KITLG, PCLO, PAM, MAMDC2, SLC30A1, SYNC, CLDN3, E2F6, DLX2, SNRPD3, ATXN7L3B, ETS2, ZYX, IFTAP, CHORDC1, IGFBP7,
ATRNL1, COL5A1, ARHGAP32, AKAP7, PTPRK, PPP1R12A, PIK3CA, TMC6, TUBA3E, MUC3A, TMEM63A, TRPM8, CLCN1, METTL15, MAF, PDLIM3, FSHR, SAMD4A, NCOA7, ITPR2, WASF1, PTCD1, CEP290, CBR3, CACNA1E,
PPP1R3A, ESR1, GVINP1, ADK, AKTIP, PAWR, SENP5, KHDRBS3, CDKN2B, TATDN3, WDSUB1, TCF4, PIK3CG, MGMT, PCDH9, ADAMTSL4, YWHAZ, MAN1A1, LRP2, NSMCE2, PLA2G6, SPCS3, COIL, COX20, MRPL38,
CES1, ARHGAP23, GRIP2, TMEM64, TCFL5, DSC3, GSTA3, GIPC2, OLA1, PPM1D, SP3, EPM2A, CILP2, DAGLB, SCAMP1, KIR3DL2, PTGS2, CILK1, FDFT1, PKD1, ZDHHC20, CYP1B1, EPB41, PAK6, RCAN2,
RBFOX2, OAT, PI15, FGL2, CLDN4, ABCC2, CAVIN2, CTNND1, UTRN, ABCB9, RXRA, CYTH3, USP42, PLEKHG6, GCFC2, OXR1, GABRP, CLEC1A, FOXA2, SNX29, MREG, WASHC3, PTPRM, CD302, YAE1,
CDK19, ARHGAP18, CD247, PRKAA1, S1PR3, SEC24D, CACHD1, ZC3HAV1, SIM2, DHX57, EPS8L3, NSD1, SMNDC1, CDC50CP, DCTD, TAX1BP1, IKBKG, GIN1, PPIF, RMDN2, UNC5B, FGF7, ABHD12, CXCL5, HMOX1,
ETS1, KCNF1, GALK2, IZUMO1, RPS6, TCIM, BCL6, KCNH5, KCNA4, BRI3BP, SCPEP1, IGF2BP2, LRIG2, ARHGDIB, PELI2, OIT3, WDR81, ZBTB8A, MYH9, PLXNA2, GLIS3, MAN2A1, SASH1, RLIG1, CCL8,
NETO2, PKM, APOOL, MRPS18A, STXBP5L, SERPINA12, PLPP2, SCEL, PLRG1, VMP1, ADSS1, NQO1, SLC22A16, DDC, MRPL33, SNX1, NAV1, IL7, CPNE8, FRMD6, COMMD6, SIM1, TNRC6B, TGIF1, CDC42EP3,
COL4A1, LAMC1, DIRAS2, AGL, FOXD1, UBL3, RAB32, SSR3, CR1L, RASGRP3, ROCK2, MARCKS, GLYCAM1, EXOC6, POU4F1, SLC30A4, DAAM2, EGLN3, DYNLRB2, PRAG1, ALG10B, IRF2BPL

Set: NFE2L2-20460467-MEF-MOUSE
Study: PMID:20460467
